Relations of Homo sapiens MSANTD4 in curated interaction databases, through Pathway Commons

MSANTD4 interacts with AURKA (BioGRID) [PMID 32989298]; BYSL (IntAct) [PMID 32296183]; DAXX (IntAct/BioGRID) [PMID 32296183]; GNGT1 (IntAct/BioGRID) [PMID 32296183]; GOLGA6A (BioGRID) [PMID 33961781]; LNX1 (IntAct/BioGRID) [PMID 32296183]; PARD6B (IntAct/BioGRID) [PMID 26496610]; PNKP (IntAct/BioGRID) [PMID 32296183]; PSMA1 (IntAct/BioGRID) [PMID 32296183]; PTBP3 (IntAct) [PMID 22575643]; RALBP1 (IntAct/BioGRID) [PMID 28514442, 32296183, 33961781]; SOX2 (BioGRID) [PMID 34732716]; TCEA2 (IntAct/BioGRID) [PMID 32296183].